Compound: CINOXACIN
Species: Homo sapiens
Database: Probes & Drugs

Targets (11):
- ALDH1A1 (aldehyde dehydrogenase 1 family member A1): biochemical pActivity 4.45
- BLM (BLM RecQ like helicase): biochemical pActivity 6.55
- GYRA: inhibitor; drug target
- GYRB: inhibitor; drug target
- KDM4E (lysine demethylase 4E): biochemical pActivity 4.53
- LMNA (lamin A/C): biochemical pActivity 8.3
- PMP22 (peripheral myelin protein 22): biochemical pActivity 4.07
- PTPN11 (protein tyrosine phosphatase non-receptor type 11): biochemical pActivity 6.0
- TOP2A (DNA topoisomerase II alpha): inhibitor
- TOP2B (DNA topoisomerase II beta): inhibitor
- TSHR (thyroid stimulating hormone receptor): biochemical pActivity 4.75
